Triprolidine hydrochloride
Homo sapiens, DSigDB

Evidence: approved drug, ChEMBL activity

Targets (2):
- KCNH2 (potassium voltage-gated channel subfamily H member 2): Potency 6309.6 nM
- NFE2L2 (NFE2 like bZIP transcription factor 2): Potency 14581.0 nM
